principal pretectal nucleus
Mus musculus, Enrichr library Allen Brain Atlas

Set type: genes expressed above or below the brain average in a brain structure
Resource: http://www.brain-map.org/

Up-regulated or higher (301):
Abcc4 Acss1 Adcy10 Add3 Adgrd1 Adgrv1 Agr2 Agxt2 Aldh1a1 Ankrd45 Anxa10 Apold1 Arhgap12 Arhgap30 Arsj Art5 Atf7 Bbs10 Brca2 Brd1 Btn2a2 C11ORF95 C15ORF27 C16ORF52 C17ORF75
C19ORF18 C19ORF53 C20ORF173 C2ORF44 C2ORF61 C4ORF33 C4ORF46 C5ORF15 Carmil1 Ccar1 CCDC169-SOHLH2 Ccdc51 Ccdc97 Ccna1 Ccnl1 Cd14 Cd53 Cdh24 Ceacam20 Chm Chrnb3 Clcf1 Clec1a CMTM2 Crlf1
Crx Cry1 Cryba1 Csrp2 Cst11 Cxcl5 Cxxc1 Cyb5r2 Cyp1a1 CYP4F22 Cyp7b1 Cyth1 D5Ertd579e Dcaf13 Dcps Dctn4 Ddx41 Dennd4c Dgka Dhrs9 Dip2c Dnajc5b Dnajc5g Dnajc9 Dpp4
Drd3 Drd5 Dsg4 Dsp Dtl Dusp4 Eapp Efhc1 Elmo2 Elp1 Epha7 Ern2 F2rl2 Fbxo25 Fcrl5 Fcrl1 Fdxr Fyco1 Gabra5 Gjb6 Gjd3 Glis3 Gnaq Gnat2 Gpc4
Gpd2 Gpr132 Gpr161 Gpr55 Gprc5a Gpt2 Grem1 Hgd Hjv Hpf1 Htatsf1 Htr4 Hunk Ibtk Icam1 Id1 Iqgap2 Islr2 Itga4 Kcnh8 Kcnj11 Kdm4c Klf13 Klhl8 Klhl9
Klrb1 Kremen1 Kremen2 Krt5 Krt81 Krtdap Lingo2 Lrp6 Lrrtm4 Lsg1 Lyst Mas1 Mbd3 Mcm6 Mdh1b Med13 Meox2 Mfsd1 Mia2 Mib2 Mlycd Mmd2 Mpzl3 Mrpl1 Ms4a8a
Mtus2 Mycbp Myo1h Naglu Ndufs4 Nfkb2 Nlrc5 Nod2 Npb Npr2 Nr1h4 Nr2c2ap Nr2e3 Nsun7 Nt5e Nup98 Nxph2 Nxt2 Or10a2 Id3 Or6n1 Osr2 Pax3 Pbx2 Pcdh9
Pcgf5 Pcgf6 Pdcd1lg2 Pde6c Pef1 Pelp1 Pgm2l1 Phip Pias2 Pigh Pigl Pkia Pla2g1b Pla2g4f Plcb2 Plcg1 Plcl1 Plekhb1 Plin1 Pms1 Polg2 Ppara Ppm1n Prdm5 Prim1
Prox1 Prrc2a Prss45 Pygl Ralgapa2 Ranbp6 Rasl10a REG1B Rere Rfwd3 Rfx4 Rfx6 Rhcg Ring1 Ripk4 Rln1 Rpl27 Rras2 Rsad2 Sgsm2 She Shkbp1 Shprh Sipa1l2 Sipa1l3
Slc15a4 Slc25a34 Slc25a42 Slc39a11 Slc39a8 Slc4a7 Slc5a12 Slc67a1 Slc6a18 Slc7a11 Slitrk3 Smarca5 Smarcd1 Snapin Spaca7 Spdef Spg21 Spink8 Spo11 Spock3 Spry4 Srd5a1 Srek1 Ssbp1 St18
St6galnac1 Stk32b Tanc1 Tbc1d21 Tbc1d9 Tbx22 Tcf12 Tcf7l2 Tdo2 Thap11 Tlcd2 Tlr9 Tmem200a Tmod1 Tmprss15 Tnfrsf14 Tollip Trit1 Trpc6 Tsnax Tst Ttc16 Ttc4 Ttll10 Ubqln2
Ubqlnl Ugt3a1 Unc5a Ush2a Ushbp1 Utp11 Vgll2 Vipr2 Vps45 Vwf Wdr26 Wdr64 Wipf2 Wipi1 Zbtb10 Zbtb20 Zcchc7 Zfp689 Zfpm2 Zhx1 Zkscan17 ZNF189 ZNF205 ZNF226 ZNF566
ZNF799

Down-regulated or lower (300):
Rabl2, Cfap68, Agrp, Cdcp2, Tnfrsf8, Ube2f, Mcrs1, Saa1, Prkci, Tbxas1, Fgd3, Esm1, Procr, Zfp750, Det1, Lig1, Rala, Fbln5, Dcbld1, Nsun5, Mpeg1, Vill, Abcd4, Marveld3, Crp,
Capg, Amz1, ZNF454, Timm50, Angpt1, Tcaf2, Shh, Ap4b1, Dhcr7, CALML5, Tnn, Il18bp, Abcb4, Enox2, Cntd1, Zfp691, Gnaz, Acadsb, Ropn1l, Vps72, Rnpepl1, Ap3s2, Faim, Map3k13, Nlrp10,
Mylpf, Art3, Zbtb7c, Cpxcr1, Jaml, Sh3bp5l, Sox21, Nqo2, Zcchc4, Hmox1, Odf2l, C3ORF52, Nxph4, AW554918, Sdf2, ZNF438, Eif4a3, Zfp69, Txn1, Gnpda2, Bik, Rhod, Igf2bp3, Epm2a, C12ORF42,
Topors, Ndp, Paics, Mdc1, Ahsg, Adamdec1, Lmx1b, Acsm5, Etaa1, Lcp1, Crybb1, Cd4, Etnk2, Hao1, Tssc4, Wnt4, Agbl2, OR11L1, Sdcbp2, Pigx, Mrpl46, Senp8, Slc5a1, Dtymk, Lgals2,
Inhbc, Epx, Cdyl2, C14ORF180, Ccr9, Dhrs11, Phpt1, S100a9, Col24a1, Ccdc70, Bag2, Tas2r146-ps1, Gna15, Myh13, Ly96, Negr1, C10ORF10, Gemin7, Tut7, Upp2, Arfip1, Diablo, Kcnk13, Rfc3, Gpr150,
Ttll12, S100a5, Tmem82, UGT1A3, Lck, Gckr, Bid, Slc10a7, Niban1, Gng11, Mrpl32, Cbx3, Lrit2, Adrm1, Mrps12, Cd8b1, Mep1a, Slc16a4, Msgn1, Dhx34, Hadha, E2f2, Tmub1, Fuca2, Ldhd,
Pag1, Dlk1, C17ORF80, Gabra6, Ly6g5c, Ankrd16, Tmcc2, MS4A6A, Scrib, TAS2R7, Zmat5, Tipin, Myh4, Pex5, Cdx2, Rbm19, Cxcl16, Zfp503, Otol1, Parp3, F2, Ube2a, Ccdc146, Kifc1, Cacng4,
Map3k11, Ptgr2, Alpk2, Fgf6, Cysltr1, Lrwd1, Brpf3, Galr1, Aldh1l2, Fuz, Grhpr, Lias, Rgs11, Rab2b, Sstr3, Leo1, Itgb7, Rnf168, Tmprss5, Padi1, Npffr2, Col5a2, Myo1c, Lrat, Il7,
Adgrf2, Adm, Birc2, Cby3, Bace2, Rnf115, Fbp2, Lsm2, Acot8, Osbpl1a, Txlna, Nuak1, Fgd2, Impdh1, Shisal2b, Tle6, Col9a1, Adh7, L3mbtl3, Hexd, Fads3, Aplf, Fbrsl1, Lonp2, Cckar,
Il17f, Tmem240, Fhit, Ccdc39, Slc13a5, Arhgef19, Rusc2, Arhgef12, Gab3, Osgin1, Cenph, Lpar3, Cd274, Ptprt, Stn1, Gnmt, Isx, Ppip5k2, Emilin2, Slc68a1, Pcmtd1, Erbb2, B3gnt8, Kmo, Plbd1,
Naa10, Hyal3, Krtcap2, Mei1, Zbtb2, Nfe2, Zfp112, Dab2ip, Egfl8, Gsdma, Ankmy2, Tmem147, Mrps2, Kcne2, Itgb3, Sbsn, Acadvl, Tmem140, Cimap1a, Rab7b, Psmd12, Tut1, Cdc34, Tex264, Muc13,
Cfap263, Lgals3, Asb5, Creb3l3, Foxp3, Dcaf10, Cenpi, Clic5, Spata16, Lrrc26, Nfil3, Terf1, Slc16a6, ZNF184, Gba1, Ezr, Timd4, Pth2r, Crem, Hoxa3, Dscam, Nrg4, Apoc2, Trappc1, Acads
